GO term: response to odorant
Species: Sus scrofa
Database: Gene Ontology annotations
Description: Any process that results in a change in state or activity of a cell or an organism (in terms of movement, secretion, enzyme production, gene expression, etc.) as a result of an odorant stimulus. An odorant is any substance capable of stimulating the sense of smell.
Identifier: GO:1990834
Parent terms: is a response to chemical
Aspect: biological process
Evidence codes: IBA biological aspect of ancestor; IEA electronic annotation

Genes annotated directly (2):
- CFAP69 (cilia and flagella associated protein 69): involved in, IBA; IEA
- SLC24A4 (solute carrier family 24 member 4): involved in, IEA
